MRE11 (Saccharomyces cerevisiae): relations recorded in curated interaction databases

MRE11 interacts with CCR4 (BioGRID) [PMID 29158339]; CST9 (IntAct/BioGRID) [PMID 10943844]; DMC1 (IntAct/BioGRID) [PMID 16554755]; DNA2 (IntAct/BioGRID) [PMID 20811460]; MSH5 (IntAct/BioGRID) [PMID 10688190]; RAD18 (BioGRID) [PMID 25343618]; RAD50 (IntAct/BioGRID) [PMID 7625279, 7789757, 9755192, 9845372, 10219078, 11430828 and 21 more]; SAE2 (IntAct/BioGRID) [PMID 23443654, 25231868]; SPC24 (BioGRID) [PMID 9520439]; SSA1 (IntAct) [PMID 19536198]; SSA2 (IntAct) [PMID 19536198].
MRE11 is in a complex with RAD50 (IntAct) [PMID 14681455, 17674145].